Organism: Homo sapiens
Source: ChEA3 tissue library, prostate
Content: genes co-expressed with the factor in samples of this tissue

Co-expressed genes (300):
PDAP1, ZNF282, KHSRP, TMUB1, MEPCE, TRIM28, PELP1, ZNF628, DNAAF5, SF3B2, CCDC124, VARS1, UBE2M, SH3GL1, MRPL4, POLRMT, AKT1S1, PTBP1, TAF6, RBM42, NCLN, DDX54, RNF40, RAVER1, DOHH,
GTF2F1, DBN1, KLF16, CHERP, ELAC2, SF3B4, ZNF668, ZNF768, RRS1, ATP5MF-PTCD1, SAMD1, NOC4L, CCAR2, TUBG1, CLUH, CCDC86, PAF1, RPUSD1, PPAN, HGH1, MTA2, CEP131, SSRP1, MAP1S, CTB-50L17.10,
PPM1G, ERAL1, BAG6, GPS1, IMPDH1, TACC3, ZNF598, NDOR1, PSMD3, RNF126, PPP2R5D, KATNB1, INCENP, SART1, SACK1H, DHX16, SCAF1, TBL3, TIMM44, BYSL, SLC27A4, DCAF15, REEP4, LRFN3, BCKDK,
IPO4, TUFM, GIT1, SGTA, TMEM161A, SF3A2, CDR2L, WIZ, SLX9, CHAF1A, ENTR1, TOR2A, ZNF653, MYBBP1A, ALG3, ARMC7, AP3D1, HNRNPUL2-BSCL2, GPANK1, PUF60, YJU2, HSPBP1, CLPP, RAB35, GNB2,
TMEM250, FXR2, XAB2, DDX41, PTGES2, SAC3D1, HNRNPL, DBNDD1, CDT1, NELFB, ZNF319, NAIF1, ATP13A1, SRRT, NUP62, PLK1, BCL2L12, ADRM1, EIF3B, ALYREF, EIF5A, MYBL2, SIGMAR1, MBOAT7, PSMD2,
FARSA, SIRT6, RANGAP1, EIF4H, POP7, NOB1, KIFC1, HNRNPM, NR2F6, U2AF2, DUS3L, C6orf136, SLC4A2, CFL1, R3HCC1, PRPF19, GRK6, CNTROB, MRPS34, ZNF212, THOP1, POLR3D, TCF3, SENP3, ABHD8,
MRM2, SCYL1, CPSF4, ABCF2, FASTK, COASY, MRPL12, RFC2, CSNK1G2, DDA1, LSM14B, MOSPD3, NSUN5, TEDC2, TSSK6, RCC1L, ATP6V0C, FTSJ3, ZNF787, MDH2, ITPK1, REXO4, CSTF2, CCDC137, SF3A1,
HIRA, FKBP8, WDR46, ZNF408, MYPOP, WRAP53, IRAK1, MEN1, TRAF7, CDC34, RBM10, SLC38A12, XPO7, LMNB2, SNX8, PPAN-P2RY11, RUVBL2, SH2B2, PKMYT1, TOMM40, PRKAR1B, PRELID1, WDR18, RTN4R, CDC37,
AURKB, NSMF, RAD23A, H2AX, NELFCD, TIMELESS, PES1, CTXN1, DHX38, GATAD2A, AP2M1, RRP36, GTF2H4, RNF167, THAP11, WDR5, TACO1, TUBB, STOML2, EIF4G1, ARHGDIA, GAS2L1, ZDHHC12, RNF26, DDX56,
REXO1, TNPO3, UBE2S, GPR137, ACD, POLD1, ZBTB9, POR, ST6GALNAC4, MRPL38, PA2G4, PLOD3, POLR2E, MRM1, DHRS11, NOP2, NFKBIL1, DNMT1, ADISSP, SLC10A3, PRR7, CENPB, DCPS, PPP1R14B, PRMT5,
BSG, CAD, TROAP, ANKRD13B, CCNE1, MAP2K2, SNAPC2, AATF, SARS2, NRSN2, KRI1, KCTD5, RPS6KA4, INTS9, NABP2, FKBPL, HIRIP3, SCAMP3, SLC35A4, GJD3, PRKCSH, DDX28, ZNF837, KIF18B, TAB1,
STK32C, FANCA, TRAP1, GMEB2, SLC39A3, AGPAT1, DOLPP1, CLDN23, E2F1, SLC25A1, RAD51, PFAS, RPL8, ADAT3, ESS2, PPP1R35, CARD9, SHKBP1, SMARCB1, RPA1, UBQLN4, RALY, FANCG, SAE1, STUB1

Transcription factor: ZNF777 (zinc finger protein 777)
